# transcription factor AP-1 complex (GO:0035976)

Organism: Mus musculus
Source: miEAA, GO Annotations indirect mature

microRNAs (18):
mmu-miR-122-5p, mmu-miR-125b-5p, mmu-miR-138-5p, mmu-miR-155-5p, mmu-miR-16-5p, mmu-miR-200b-3p, mmu-miR-200c-3p, mmu-miR-329-3p, mmu-miR-362-3p, mmu-miR-466f-3p, mmu-miR-466i-3p, mmu-miR-466m-3p, mmu-miR-466o-3p, mmu-miR-466q, mmu-miR-467f, mmu-miR-669f-3p, mmu-miR-709, mmu-miR-7b-5p
